# PMC3874167-supp Gkt849 Supplement Table S2.xls-HPV E7 DREAM-Unnamed 0 KCNIP3

Organism: Homo sapiens
Source: Enrichr library Rummagene transcription factors
Set type: gene sets mined from supplementary tables of open-access papers
Resource: https://rummagene.com/

Genes (35):
CCNB1 CENPA CDCA8 APOBEC3F BRCA1 CDC20 BUB1 APOBEC3D CCNA2 DNMT3B CDC6 APOBEC3G ASF1B ASPM CDC25C BARD1 CCNB2 GGH CIT DDX11L8 APOBEC3B CHEK1 CDC25A DEPDC1B APOBEC3H
NCAPH CDCA3 DDX11 ANLN CENPF DDX12P ANP32E DSCC1 BUB1B DIAPH3

Study: PMC3874167
